# OLLsoL

Organism: Caenorhabditis elegans
Source: WormBase anatomy annotations

Lateral outer labial socket

Genes expressed here (5):
- dpy-31 (Zinc metalloproteinase dpy-31): WBPaper00035910 | enriched, WBPaper00065841
- pdfr-1 (Calcitonin receptor-like protein 1): WBPaper00041718
- ets-4 (Transcription factor ets-4): WBPaper00004512
- ptr-10 (SSD domain-containing protein): WBPaper00031917 | enriched, WBPaper00065841
- itx-1 (InTestinal NeureXin-like): WBPaper00037763

Genes expressed here: WBPaper00034741 (4):
- inx-12 (Innexin-12)
- inx-13 (Innexin)
- inx-5 (Innexin-5)
- unc-7 (Innexin;Innexin unc-7)

Genes expressed here: enriched, WBPaper00065841 (198):
aagr-4, abch-1, abcx-1, abu-12, abu-13, acn-1, acs-3, agmo-1, atf-2, atf-8, B0393.5, B0403.5, bed-3, blmp-1, bus-10, bus-24, C01B10.11, C05D9.4, C06E7.4, C06G1.1, C07E3.10, C08G9.2, C11H1.5, C11H1.9, C15F1.2,
C16B8.2, C18D11.1, C26B9.3, C30G12.4, C34C12.6, C35A11.2, C36B7.5, C49H3.16, C52G5.2, cdh-3, ceh-30, ceh-43, che-14, col-105, col-109, col-111, col-113, col-14, col-154, col-173, col-174, col-177, col-186, col-33, col-34,
col-48, col-61, col-68, col-69, col-89, col-97, cpg-22, cpg-23, cpn-2, cuti-1, cutl-17, cutl-20, cutl-21, cutl-24, cutl-28, cutl-29, cutl-4, cutl-8, cutl-9, daf-6, dbd-14, dbd-15, dbd-5, dbd-7, dbd-8,
dbd-9, dex-1, dhs-16, dhs-5, dpy-13, dyf-4, eat-20, elf-1, F01D5.6, F10D11.6, F18E9.4, F32D8.7, F33A8.7, F33D4.6, F36H1.11, F39D8.3, F44E2.4, F46G11.2, F56B3.2, F56D3.1, F57F5.3, F57G12.2, F58E6.13, F59F5.7, fshr-1,
grd-12, grd-16, grh-1, grl-12, grl-18, H03E18.1, H10E21.4, hhat-1, hil-7, hpo-36, igcm-1, jud-4, K02G10.15, K03H9.3, K12G11.6, let-4, let-653, lgc-21, lgc-27, lin-26, lin-42, lipl-6, lips-3, lips-7, lips-9,
lon-8, lpr-1, lpr-3, lpr-4, lpr-5, lpr-6, ltd-1, M03E7.2, M03F4.6, mab-7, mam-5, mam-8, mboa-1, mlt-8, mlt-9, mltn-13, mua-3, nas-13, nas-7, nhr-25, noah-2, nsy-4, oac-46, paqr-3, phlp-2,
pqn-35, ptr-1, ptr-15, ptr-16, ptr-17, ptr-18, ptr-2, ptr-4, pugs-4, qua-1, R02E4.3, R03H10.2, R05G9R.1, R07E5.4, R08A2.5, R102.11, ram-5, rig-4, sem-2, spi-1, spp-13, sqt-3, sru-27, suro-1, T06D8.10,
T13C2.2, T16G1.2, T17H7.7, T19A5.3, T19B10.2, txdc-12.1, W02F12.8, W06A11.1, W09G12.10, wrt-6, Y105E8A.13, Y18H1A.9, Y32G9B.1, Y38H6A.5, Y45F10D.14, Y46G5A.29, Y48G8AL.12, Y48G8AL.16, Y53F4B.27, Y54F10AM.6, Y71G12B.25, ZK154.1, ZK84.1

Identifier: WBbt:0004441
Parent terms: is a OL socket cell; part of anterior ganglion (post); part of OL lateral left sensillum
